Organism: Homo sapiens
Source: MSigDB 2026.2.Hs, GO biological process

Members (7):
- TAT (tyrosine aminotransferase)
- KLF9 (KLF transcription factor 9)
- IGFBP7 (insulin like growth factor binding protein 7)
- TDO2 (tryptophan 2,3-dioxygenase)
- CAD (carbamoyl-phosphate synthetase 2, aspartate transcarbamylase, and dihydroorotase)
- SLIT2 (slit guidance ligand 2)
- SLIT3 (slit guidance ligand 3)

Gene set: GOBP_RESPONSE_TO_CORTISOL
response to cortisol
Exact source: GO:0051414
